Organism: Homo sapiens
Source: Gene Ontology annotations
Aspect: biological process
Evidence codes: IMP mutant phenotype

Genes annotated directly (1):
- GJA1 (gap junction protein alpha 1): involved in, IMP PMID:29163229

Further genes annotated to more specific terms (207):
TULP3, DNAAF1, FHIP1B, IFT22, IFT27, FHIP2A, HSPB1, HTT, DNAAF11, DYNC1I2, IFT70A, MAPK8IP3, MAPT, AQP4, DYNLT2B, SUN2, STAU1, TUBA1A, KIF5A, ARMC10, DYNLL1, ARMCX2, ARMCX3, NPHP3, STAU2,
HDAC6, WASF1, RAB6A, KIFC2, DLG2, DYNLL2, DYNC1H1, AP3B2, OFD1, BICDL1, SPAG17, NDEL1, WDPCP, BORCS5, HOOK2, ACTR1B, ARL8A, BLOC1S6, HOOK3, DYNC2LI1, NDE1, BLOC1S2, BORCS7, IFT52, CDR2L,
KIF5B, KIF28P, NEK10, TRIM46, SPAST, SPA17, DNAAF4, RAB1A, IFT74, CFAP53, MAP1A, SFPQ, TERF2, BICD1, PURA, CCDC39, ARL8B, DNAAF2, ARMCX1, KIF5C, DAW1, LRPPRC, UXT, AP3S1, IFT122,
KIF1B, KIF2A, AP3D1, KIF1A, BLOC1S1, SPEF2, RAB17, DYNLRB2, UBB, ACTR10, HOOK1, LCA5L, MAP1S, RPGR, AP3B1, RABGEF1, FLOT2, AP3S2, CABYR, KIFBP, ARMCX6, DYNLT1, ADCY10, HNRNPU, CEP131,
NEFL, HIF1A, IFT81, ODAD4, IFT140, MAP2K1, SPG11, PAFAH1B1, INTU, DST, GRK2, TMEM108, TTC21A, SYBU, DTNBP1, KXD1, CCDC40, AP3M2, NEFH, KIF3B, BLOC1S5, HSBP1, FYCO1, DYNC2I2, KIF13A,
ACTR1A, WDR35, TMEM230, VAMP7, IFT70B, TUB, AKTIP, BICDL2, NHERF1, ATG5, KIF1C, DYNC1I1, DYNC2I1, RAB21, CLIP3, KIF21A, BORCS8, IFT54, KIFAP3, APP, ARRB1, IFT25, SNAPIN, RAB27B, PCM1,
DNAAF19, MAK, DYNLT3, ROPN1L, CAMSAP3, IFT43, SUN1, RFX3, OPA1, SSX2IP, IFT46, RHOT1, FUZ, APBA1, IFT38, PEX14, IFT80, BLOC1S4, IFT172, TRAK2, BLOC1S3, IFT88, MGARP, CDC42, ARHGAP21,
BAG3, KIF4A, LCA5, IFT56, KIF17, NETO1, WDR19, RHOT2, DYNC2H1, AP3M1, KIF16B, DYNLRB1, MREG, GPR45, BORCS6, IFT57, RABL2B, BICD2, MECP2, CLN3, FHIP1A, TMEM201, KIF3A, TRAK1, HAP1,
CILK1, ATG16L1, TTC21B, IFT20, COPG1, SOD1, DCTN2

GO term: microtubule-based transport
A microtubule-based process that results in the transport of organelles, other microtubules, or other cellular components. Examples include motor-driven movement along microtubules and movement driven by polymerization or depolymerization of microtubules.
Identifier: GO:0099111
Parent terms: is a transport
Child terms with annotated genes: epithelial cilium movement involved in extracellular fluid movement (21); transport along microtubule (187); microtubule-based protein transport (22)
